# PBX2 (PBX homeobox 2)

Organism: Homo sapiens
Source: ChEA3 tissue library, endocrine glands
Content: genes co-expressed with the factor in samples of this tissue

Co-expressed genes (300):
WDR6, ZMIZ2, SH2B1, RING1, SNRNP70, MBD6, AC255361.1, LRCH4, LENG8, SGSM2, RXRB, RUSF1, DCST2, CDK5RAP3, NRBP2, RHPN1, PRR12, ATN1, HNRNPH3, AKAP17A, NPIPA1, INO80E, ARVCF, STAT6, SRRM2,
TAF1C, DTX3, MSL1, RECQL5, HNRNPA2B1, PLVAP, PICK1, PJVK, SH3GLB2, DCAF8, GSDMD, RGL3, GGT7, AKT1, GSTM2, CNKSR1, HDAC7, TSPOAP1, TMEM259, TDRP, LTBP3, MATCAP1, GABBR1, AHSA2P, PPARD,
PHF1, PILRB, RP5-966M1.6, ACIN1, MYO15B, ZNF512B, FHIP1B, DDX42, NOXA1, CAMSAP3, CPSF7, BAHCC1, PRR14, SSH3, DNAJB2, NKX2-1, FBRS, ZNF692, TLE5, GORASP1, SF1, SUPT5H, RAB11B, FHIP2B, PATZ1,
ENGASE, SIX5, PABPN1, MTA1, DDX5, ACOX2, CPSF1, AKAP8L, CYTH2, USP20, DOC2GP, CSNK1D, MAPK15, D2HGDH, MAN2A2, PNN, UPF3A, GBA2, TBCD, ZBTB4, EML3, INPPL1, AP1G2, ANO7L1, RP4-669P10.19,
ABO, MXD4, AGAP3, RGL2, FUS, SLC16A8, PAN2, USF2, PHC1, DVL3, ARHGEF19, NFATC4, STK36, HNRNPA3, GTPBP6, PARP10, ZNF76, RBPMS, GNL1, CROCC, FBF1, RP11-206L10.2, PLA2G6, MINK1, HNRNPUL2,
ZNF513, TPT1, SEPTIN8, HNRNPA0, PCBP4, CCHCR1, EPS8L1, TMEM9B, UBA7, RPL9P29, ASMTL, RAB25, POGZ, SLC38A10, ABTB1, ZMAT1, PNPLA7, TP53I11, TAF15, FHOD1, PBXIP1, KCNC3, TAF6L, UBTF, PRPF40B,
BDH2, TMEM198B, SPATA20, ABCA7, VARS2, VANGL2, LRRC75B, PABPC1L, PLXNB1, ABCA2, ALS2CL, UNK, SLCO2A1, SRSF5, RAB11FIP3, DUOXA1, SIGIRR, EVPL, ERCC5, RP11-949J7.8, KLKB1, PLCH2, TSC2, KRT18P13, ATXN7L3,
SLC25A27, MIB2, SRRT, DUS1L, SLC22A17, ZDHHC8, HIP1R, STK25, ARHGAP33, EPCAM, PTMA, PRSS16, PXN, IGSF8, TRIM26, HNRNPA1, PYGO2, TAOK2, JAG2, RNF146, KRTDAP, IER2, TRPC2, RGS5, HDAC1,
CIRBP, IFT140, UBP1, SLC25A29, VPS16, SAP25, ANXA9, LCN12, SART1, TNFSF13, ARMCX2, NUMA1, SFTA3, TIA1, PIGQ, RSAD1, PPP1R12C, EXOC7, AGPAT1, CALCOCO1, CPT1B, RPL22, LMNTD2, MTMR9LP, HGSNAT,
FAAH, ACBD4, VSIG2, FAM157A, EGR1, PSME3IP1, RAPGEF3, OSBPL7, CDC16, CRELD1, DYNC2I2, PRSS8, RP4-798A17.5, ELMO3, ORMDL3, ZSCAN18, CIC, LUC7L3, E4F1, ROBO4, PEX6, EIF3C, ABHD14B, TEX261, LAMA5,
RNF224, MEF2D, ALKAL1, ARGLU1, ZNF204P, NCSTN, RP11-562I5.1, C1QTNF5, AC072052.7, RIMKLB, ARHGAP27, MAPK8IP3, ITM2B, CRTC1, CDK11B, ANAPC2, TLE2, NHERF2, NES, TRAPPC14, AC138969.4, ABHD17A, FGF17, PPIL2, ARHGEF17,
XXCOS-LUCA11.5, RP11-168A11.4, MDC1, SEPTIN2, CDC42BPG, BCAM, ARAP1, ACADVL, ZNF865, HIRIP3, EFS, AC006449.1, AC006449.2, ODAD4, NPIPB3, EXOC3, F8A1, TOM1L2, SPINT2, PPP6R2, PGAP3, ADCY6, FLOT1, SLC35E2B, U2AF2
